# multinuclear

Organism: Homo sapiens
Source: Harmonizome dataset GeneRIF Biological Term Annotations
Set type: biological term
Association: gene-biological term associations from literature-supported statements describing functions of genes
Measurement: association by literature curation

Genes (10):
PPARG CALCR CD14 ACP5 NFATC1 RXRA CD33 CCL2 ADAM8 ERVW-1
